Organism: Danio rerio
Source: Gene Ontology annotations
Aspect: molecular function
Evidence codes: IBA biological aspect of ancestor; IEA electronic annotation; ISS sequence or structural similarity

Genes annotated directly (3):
- nmnat1: enables, IEA; IBA
- nmnat2: enables, IEA; ISS; IBA
- nmnat3: enables, IEA; IBA

GO term: nicotinate-nucleotide adenylyltransferase activity
Catalysis of the reaction: nicotinate beta-D-ribonucleotide + ATP + H+ = deamido-NAD+ + diphosphate.
Identifier: GO:0004515
Synonyms: ATP:nicotinate-nucleotide adenylyltransferase activity
Parent terms: is a adenylyltransferase activity
